Organism: Homo sapiens
Source: Orphanet rare diseases and associated genes

Associated genes (1):
- PURA (purine rich element binding protein A): disease-causing germline mutation(s), PMID:25342064

Disease: PURA-related severe neonatal hypotonia-seizures-encephalopathy syndrome due to a point mutation
Identifier: ORPHA:438216
Parent terms: is a PURA-related severe neonatal hypotonia-seizures-encephalopathy syndrome
